microRNA: hsa-miR-30e-3p (part 1 of 2)
Species: Homo sapiens
Database: DIANA-TarBase v9

Targets supported by HITS-CLIP (908):
TTF1 MZT1 ENSG00000283782 DVL2 ITPR2 FSD1L GFM2 DZIP3 ARL5A FIP1L1 TADA1 NDUFS1 MYL2 IKZF4 PTPRR ZNF449 SCAMP1 NCBP1 CTNNAL1 RETREG1 CATSPERB NUP98 MYEF2 C22orf39 NME2
TUBA1A SH3GL2 ATP6V1D LYPD6 IRS2 NIPSNAP3A BIRC2 SLC43A2 SPATA2L GOLIM4 TRAPPC11 NTRK3 ELF2 LAMB1 ENSG00000290315 DVL3 AKAP6 TRAPPC9 ENSG00000255330 OSBPL3 RBBP4 CGNL1 SYTL2 ADGRB3 CXXC4
ABCA3 EPB41L2 SYNJ2BP-COX16 ITPR1 KLF3 HSF2 ANTXR2 MRPL9 TANC2 TMEM106C ANKRD6 MTCL3 PARP6 GPHN EIF3J BAIAP3 OXR1 EGR3 TAF9B CTH PGBD2 MAGED1 RAB5B ENSG00000284989 ATP8B1
MAP3K21 UBE2V1 CADM2 ALDH2 RNF146 TIPIN SS18 ATAD1 CAMK2G PEX2 MAN1A1 NALF1 PHACTR2 PPP1R9A PCF11 EPS15L1 NRCAM PRAG1 DNAJB9 PTPRZ1 PPIP5K2 ALDH9A1 NECTIN2 ATP11C SLC9A6
STK4 PPP1R16B ZBTB26 PCNX4 ANKRD1 RRAGC LZTS2 GMEB1 INSIG2 DNAJC2 USP31 SMARCA4 RYR3 CYP1B1 ADAM23 ACAD10 RALA EXOC3 KDM1B SKIDA1 SURF1 SPTBN2 PTGR3 AP4E1 DDX50
NDUFA12 FAM114A1 TAX1BP1 ECPAS DERA PGM3 TMEM150C RIMBP2 OGFOD1 ERP44 TET2 ITGA2 FMNL2 ABCA1 PIK3R4 MTMR2 NUP214 GET1 KLHL2 BIRC3 GPR27 LRRC4 FRMD6 ZBTB18 ATG3
ACOT13 ZMYM4 JAKMIP3 PARG MAGEH1 FBXO3 EFEMP1 KANK4 POLRMT SNN ZNF827 DYM UTRN COL1A2 CHST1 PTN PRXL2A SLK OGA RUFY3 KPNA5 CCDC181 SLC39A9 PDZD2 H2AC7
RELN PRRX1 SENP5 METTL21A CERS6 MMP16 OXCT1 BTBD8 AP5M1 ESR1 GLI3 PEX13 MBNL3 SORT1 ADSS2 MIGA1 CENPI PIK3CB GTF2H3 SYF2 HTT MATR3 BCL6 PDPK1 OBSL1
BSN TOP1MT DHX35 ATP6V1G2-DDX39B NYAP2 SLITRK4 GCGR P2RY12 RYR2 MLLT3 EPHA5 CLSTN2 PHF14 SHANK2 COL11A1 NUP54 AP1AR HELQ UBLCP1 IARS2 SPATS2L NDST3 RASA2 MICAL2 PCGF2
CEP128 NLRC4 CUL4B SRR PGAP3 GREB1 TMEM168 POLR2C PLEKHM2 ARID4A PPFIA1 HECW1 DDX46 AEBP1 TRPS1 HPS3 SLC38A12 CILK1 CLK2 TXNDC15 PBX3 CHDH APPBP2 VWF RFFL
VWA8 UBA2 SEMA5A ZNF507 NSUN2 PTBP2 RBMS2 FGF9 MAPRE2 GALK2 DPYD TCF12 CCDC47 C8orf34 LRRTM2 GINM1 UBA7 PCED1A SDCCAG8 MFSD6 AARS2 NECAB1 PLK2 SLC1A1 AFF2
ATP11B SLC4A10 CCT6A MEIS1 MEF2C AASDHPPT TCEA1 GRK3 GCNT2 CUL4A PANK1 ARF6 B3GAT1 H4C8 HNRNPDL CHMP4A EPHA7 NRK IGF1R KIF5C SPHKAP ERAP1 PLXNC1 GABRA3 CYTH1
NHERF2 HEATR6 CHAC1 NR2C2 RRM1 RPS3A MDC1 SH3BP5 HTRA1 NFKB2 NISCH NFS1 ANKRD12 UNC80 CHID1 CELF2 TRAK1 MTF2 DLC1 CAV1 UBAP2 ZFPL1 KCNK1 ATF2 MECOM
NOVA1 MKNK1 KLHL7 L3MBTL2 SENP6 PSEN1 NASP FMN2 ADCY3 PAPSS1 ZNF3 CASKIN2 TMEM35B NMNAT2 KBTBD3 USP47 NSG1 ANKRD27 PTDSS1 ENSG00000255639 SCG2 PTPRA TTC8 COX6B1 EEF1A2
MED29 TMEM59 EHD3 SGSM1 EFR3A MB21D2 EOGT AK5 PLS3 ARID4B CABYR LSM11 MAPRE1 RPS6KA5 KCNA3 PI4KA ATG4B TXNRD2 NDUFA9 IFRD2 ARHGAP11A-SCG5 ERGIC2 ITGB8 USP14 GARNL3
MAP3K8 NRXN3 USP42 GNAL CCDC88A MARCHF6 ENSG00000282988 MRM3 SYT7 ENSG00000256500 SCN2A PLPPR4 AKR1A1 BPNT1 EPHX1 INTS2 CLYBL C3orf70 SLC25A36 BTAF1 TCF7L2 GABRA1 C2CD5 NR3C1 TLR10
IPCEF1 GDF6 ATP2B1 RANBP3L PTPN12 EEIG2 ENSG00000289720 FAR1 POLR3K THSD7A PYGO1 CAMTA1 FLRT2 NCOA3 PPP3CC RNF14 BRWD1 PTEN PRMT1 CLVS2 WSCD1 B3GALNT2 INTS8 TOP2B PPA1
PHF20 GNPDA1 RBP1 ZNF236 MYO16 COL5A2 CNOT6L HIPK3 GSTCD ZNF770 HSPA4 RASGRF1 RIPOR2 AKAP10 TCP11L1 TSC22D3 UHRF2 ZMAT4 PIEZO2 RICTOR MTA3 SNPH MAGED2 EDEM3 KIAA1549L
ENSG00000286239 DAZAP1 TMEM151B SLC12A2 ARK2N NCAM1 FGD4 TCTN3 GOLM2 PSIP1 L1CAM ENSG00000285953 STAT1 ARGLU1 USP9Y TP53I3 UBXN10 ENSG00000288637 MSL1 ROCK1 LIFR NDUFA6 PRKAR2B TMEM64 NUP160
LMBRD2 ATXN7 DECR1 PPM1E GET1-SH3BGR UBP1 ENSG00000256646 ITCH H4C4 TTC13 TRAPPC8 DCTN1 TOPBP1 STX7 IFT25 UGGT1 SCFD1 NNT FYTTD1 SCN1B USP48 ZBTB44 SUPT16H PEAK1 CD24
GPRC5B GSKIP ATP1A2 SLC25A46 VDAC2 PDGFRB CREB1 SNX11 SCFD2 ING2 FASTKD1 KCTD3 SEPHS1 MLIP ENSG00000261147 TRPC1 PPP1R13B PLCB1 PSAP PMS2 RFX7 TPP2 COPS7A TDRD3 BRIP1
SPAG16 MYZAP IQCJ-SCHIP1 MKX AHI1 ANKS1B ZBTB16 NTNG1 SOBP TOMM70 SEPTIN4 NUP188 LRPAP1 POMGNT1 CNTNAP2 ATP2B2 CARMIL1 WDR17 NAV1 B3GALT1 DCAF5 ARB2A CCDC174 MSL2 DKK1
HAT1 MAPKAPK5 HLTF SOD2 DNM1 SZT2 GPR37 POU6F2 MTUS1 MYBL1 TBC1D23 ACD WASHC5 ASAP1 RNF13 ZMPSTE24 NEFM OSGIN2 NUP43 TBC1D32 CHST14 LRCH1 IPO5 CHRNA2 XRCC6
NPTXR DRG2 GPKOW DCAF13 C11orf87 USP16 CPVL HTR5A FAM13B NOL4 EIF2A TLR7 MEA1 CDC27 PIK3R1 SPRED1 TMCC3 DCPH1 FBXL4 LRRFIP1 WSCD2 LRP11 CORO2A RNF19A THRB
SBF2 PLEKHM3 FGFR3 STK17B PPP2R5A GNAQ ARHGAP31 ENSG00000288894 BORA TUBGCP2 FAM149B1 KCNMA1 PPIL4 ELL2 COPG1 TESMIN CNTN1 SUGP2 MTR NLK PAPPA MON2 CA8 ECT2 C1S
FAT3 ARRDC4 ADAMTS1 DLG2 CHL1 SLC25A19 PDLIM5 COG4 HEATR5B FGF1 PLCG1 KCNAB2 EPHX4 PLA2G15 SGIP1 AGFG1 HIP1R RPL19 SELENOT KLHL15 RALGAPA2 ZNF264 ASNS MPDZ PKIA
ARF1 SCYL2 DOCK3 HERC4 FMC1-LUC7L2 ACSL5 BRD3 DLGAP4 ZNF740 SPAG9 GDI2 SFXN4 VPS36 ELAPOR2 GTF3C2 TBC1D14 RNF19B CCNB2 ENSG00000283228 KCNH2 POSTN CAMK1D TRPM7 ENSG00000267318 U2SURP
FUS TMOD1 SLC44A1 AAK1 SLIRP SULT4A1 FBXO33 PDE1A MMUT DNAH5 LGALSL TRIM44 TMF1 SCHIP1 QRSL1 KCNQ5 DDX18 PDCD2 SNX30 FUNDC1 TBCEL ATP13A1 APAF1 PAIP2 B4GALT6
OGT TENM3 MSI2 UBL3 MAN2A1 USP28 SYDE2 RPAP3 PMP2 XAB2 RIMS2 CDC73 MAPK14 PDE8B PTPRC TRIB2 BLMH ARHGAP11B DPP10 SPG7 EIF4G3 NPTN FOXJ3 WWC2 CCDC34
GPSM2 PHKB RP2 HAS2 ATXN7L3B HTATSF1 ATP1B2 C9orf40 BLOC1S5-TXNDC5 FOLH1 LARP4B CHGB AP3B1 AP4B1 ODF2L ABCA8 PCMT1 RPGRIP1L ZZZ3 ADGRL3 MEGF9 KCTD16 CSRP2 TSGA10 MOG
HMCN1 FKBP3 TTC19 SMS SORL1 GJB6 GPATCH2L CADPS2 ENSG00000267618 IFT57 TMEM151A KIFAP3 SAMD8 DOCK10 UBE2E1 MMGT1 ZEB2 SNX14 RPL12 TAF1L SEZ6L ERI3 OSBPL11 DIXDC1 LONRF1
ZNF644 LRRN1 PPP2R1A EDC3 SMARCAD1 NRDC ENSG00000285901 DUS4L-BCAP29 AGO4 TENT4B UTP25 PDXK PPP2R5E EZH1 RUFY1 TBCE SLC30A1 GPR139 IQGAP3 SCG3 USP51 KCNV1 ENSG00000271741 KLF12 NCOR1
CSGALNACT2 TTLL7 CASKIN1 TBC1D9 TBC1D19 ARL15 UBA6 DEK GBF1 ENSG00000289027 SEMA6B MMRN1 MBLAC2 KIF2A CHAC2 DCN STAM2 MAU2 BAG2 KAT14 ZC3H11A LNX1 WDR11 ATM NLGN1
HSBP1L1 PGRMC2 EIF5B AFTPH ENSG00000257767 AACS RSU1 C1orf122 TMEM106B CERS1 PLRG1 DLGAP5 PGPEP1 AHCTF1 SHISA9 NRBF2 PTBP3 SNX10 VSIG10 TAOK3 KIF11 NIPAL2 PLCXD3 PCDH9 ERF
MIA2 SYT14 DPYSL3 SLC4A8 ENSG00000273269 DIP2A MLLT10 AP2M1 MID1 TUG1 POLE2 VPS50 BCLAF1 FSTL4 EFTUD2 IPO9 ACO2 DNM3 EEF1A1 CCDC50 PDE2A DARS2 MTX1 ARHGAP11A HYAL2
PAK2 MTO1 ENSG00000258465 LATS2 SALL1 DCX INTS7 ENSG00000285991 CDK19 PDK1 UBE2M ASTN1 SYT11 CCNT2 TRIM9 LYRM4 PCDH17 ELP2 PDE7B COMMD9 H2AC4 UVRAG POU2F1 POLA1 VCPIP1
TNIK LOC128092251 RFC1 RBBP9 BMPR2 SCAI NCAM2 MEN1

Targets supported by HITS-CLIP, PAR-CLIP (728):
PTPN3 PLEC G3BP1 PPP1R9B MPLKIP CAMSAP2 EIF1 PEX19 MYH10 TNKS2 FASN KDM3B TBL1XR1 LNPEP CPSF3 CHD8 DYRK1A CNR1 BUB1 PWWP2A MDM2 RPS6KC1 PPM1D RAD21 ZBTB40
PHAF1 FDFT1 SRRM2 ZFYVE9 MDN1 MTDH DYNC1H1 TIMM8B CPEB4 FRYL MYCBP2 SEMA4C B4GALT5 MFN1 PPP1R7 CUL3 CSTF1 JARID2 COX16 PHC3 TMEM127 MAGI1 ZCCHC2 RPS6KA3 SH3KBP1
PAM PURA PTPRK MYH9 MORC3 MYNN ANKRD52 AURKAIP1 ELF1 BAZ2B ANKHD1 ATP2B4 APC RPL35 CEP350 ZNF106 SNRNP40 CHD6 TENT4A NUP88 ATP1A1 TFRC ZHX1 TIAM1 DMXL1
SMURF1 ZC3H12C RMND5A CNOT9 SPECC1 BICRAL COPS3 PSMD2 HSPH1 EXOSC10 DNAJA1 TMTC3 ZYG11B HS6ST2 RNF216 ZSWIM6 STK24 SPEN KIAA1549 HYOU1 CDS2 EI24 RBM39 C1GALT1 TP53BP1
WWC1 FOSL1 NUP62 SRSF9 DDHD2 NDC1 FBXW7 MDH1 EP300 COASY FAF2 BSDC1 DNMT3A RO60 HEATR1 CLTA ATRX BAG6 E2F8 NRIP1 PA2G4 ITSN2 LAP3 SAP130 CDC37
SLU7 RRP12 OPA1 LENG8 SPTAN1 KIF21A FOXP1 PLXND1 DYNLL2 LSG1 NBDY HIPK2 TSR1 GTF2E2 IL1B OPTN RNF11 KIF5B SEC23A SOX4 IPO8 GTF3C4 EIF4B PCGF5 SNAI2
CBX2 HSPD1 CALHM5 CIT HNRNPH3 HECTD4 KIFC1 KDM3A PML TOP2A DICER1 PYGO2 MFF RNF213 MTCL2 ADGRL2 SLC44A2 GOLGA5 FZR1 PURB CPAP FOXK2 GNL2 CPSF1 PRRC2C
DPP3 CBX5 DROSHA PSMD10 FNDC3A PRDX2 KDM2A PCNP SMARCA5 PKN2 HECTD1 CAP1 ATXN1 SETD2 ATG5 NET1 RLF WDR35 NFKBIE SIN3A ATXN2L MRPL3 SLC38A2 RPF2 REV3L
AAMP MYC RBBP7 CDK6 BAZ2A WEE1 MTERF3 SLC1A5 BAP1 FN1 NUP155 PRMT5 TBC1D9B BIRC5 NF1 BRD4 AMD1 H2AC11 SEMA6A INO80D ZNF76 HMGXB3 LSM3 AARS1 CLEC16A
CCT7 PRKD3 FOS ESRP1 LTA4H TXLNA COPRS BCL2L13 PPP2R2A RBBP6 HIPK1 GATAD2B SMARCC1 SLC17A5 HSP90AA1 TEX2 P4HA1 PRPF8 UBR4 PANK3 MYO10 STRIP2 PHLDB2 G3BP2 PHF20L1
VCP ZBTB20 DUSP5 RIMOC1 DDX3X ZMYM3 PALM2AKAP2 ADGRA3 CLIP1 EDC4 SEC16A SF3B1 RTN4 LARP1 CREBRF KPNB1 ZC3H6 TRIM2 NRP1 COX20 DST TRPC4AP NSD2 TTN POLR1B
MLXIP TCERG1 MRPL20 MBTD1 PKP4 CYP2R1 ZFHX3 FBXO11 CHD7 PDZD8 WDR1 CCND2 CEBPG EIF3M FOXM1 VTI1B CIRBP PRKAR1A OSBP TAOK1 ECE1 KIF20B PLEKHH1 SRSF7 USP37
YBX3 ACIN1 USP34 TRIL MTHFD2 RBM26 CIAO2A GPAT3 KLHL11 FAM171B FKBP4 GMEB2 SESN3 RC3H2 BCAP29 USP8 CDH1 AFF4 GRPEL1 JMY FAM168A DHX15 TGIF1 AHSA1 NME1-NME2
WDR19 SSH2 NDFIP1 IFT22 QSER1 SCAF11 ZZEF1 CEMIP2 FAM162A CDC5L KDM4A PHLDA1 TNRC6B NRBP1 L2HGDH SPCS3 DCAF7 LRPPRC UTP20 ZFYVE16 CDK12 EIF4G1 DDX6 ANKRD40 PALS2
GANAB NBEA STRN TRIO QKI DCUN1D1 MRPL44 TPT1 CHEK1 CEP55 SUPT6H GNB1 RNF41 YWHAZ ATP6V1C1 ARPC2 YWHAH SKI TM2D3 ZBED6 WBP11 GOLGB1 MLEC HNRNPK FBXO28
PDE8A SLF2 DDX24 RBM3 GARS1 ATP6AP2 OS9 RREB1 BUB3 MED1 TADA2B CENPF INTS6 RAPGEF2 DYNC1LI2 CASK KRIT1 FEM1C TMEM267 SP4 TRIM37 RNF220 APLP2 PSD3 FBXO42
TPR SMCR8 FASTKD5 PSMB1 GDAP2 DSP SOD1 SUN2 SCRIB KLC2 CSRP1 USP38 THBS1 YTHDF1 NCKAP1 UBE2K DDX5 PHF3 UBQLN2 EMC1 RMDN3 KIAA0232 NIPBL NEB GLCE
TPM4 MACF1 VANGL1 NUB1 TARDBP MED13 GSK3B SAV1 FTSJ3 CPEB2 ALG8 AKAP5 SHROOM3 TERF2 LONP2 WWP2 BECN1 SF3B2 MSH2 ZFP36L1 DLG3 SMG5 PPP1R12A MAPK6 ARID1A
ZBTB34 CD164 PDCD1LG2 MYOF CHD2 SELENOS USP15 ERBIN OTUD6B HP1BP3 SMAD3 ACTR3 SLC20A1 UBQLN1 PTGES3 PDLIM1 ADAM17 SF3B3 TOP1 CLSTN1 ZNF451 SRPRA USP25 ENSG00000254692 PPP4R3B
MT-ND5 VPS11 EIF2S1 FSTL1 CEP97 HNRNPM PSMA2 ANKRD17 MPHOSPH9 RBM47 BLTP1 SMARCA2 TIAL1 DDX17 SRPK1 ILF2 SNRNP200 JPT1 HERC2 FGF2 GUCY1B1 KITLG LAMA3 PAPOLA PRPF40A
PSME3IP1 RPS6KB1 ATP5F1A PHC2 KDM5A GNPTAB FARSB CTDSPL2 TP53I13 AP1G1 LIG3 BAG4 SYNE1 ABI2 SIPA1L2 SMCHD1 SATB1 ATN1 TAF4 USP9X CHD1 IFT38 PRKDC SREK1 ATP9A
DHX8 MARK3 BAG5 TEAD2 TPM3 OSTM1 PALLD JADE1 GALNT1 SLAIN2 H2AC17 TYMS DMD DOCK5 LRRC40 IDE RPL36 KMT2D MED13L CYFIP1 PARD3 NAA25 DFFA PRPF3 UACA
IVNS1ABP RANBP6 YOD1 FLNA EEF2 PODXL BBS7 SP1 NFIA GMPPB MCM6 SESTD1 RPRD2 VEZT PCM1 SPTY2D1 ZNF574 MAPK1 ZNF462 ASH1L CCN2 SRSF1 UFSP2 PABPC1 PSMD4
MAP4 HIVEP1 MPRIP RPS24 TJP1 DDX39B H2AC14 PRELID1 UBAP2L NUFIP2 GGCT FNBP1L GIGYF2 LUC7L2 ATP2A2 TTC17 MAP1B KIDINS220 BFAR GOLGA3 CLTC ARL5B NSA2 ANKH NUAK1
USP32 SACS AKAP9 LRP1 SIAE KDM6A XRCC5 MLLT6 ZNF207 ZNF407 ACLY TNPO3 PRKAA1 RNF34 MYO5A GOLGA4 FOXN3 PKM KLHDC10 GHITM DUSP16 STRN3 KMT5B ITSN1 HS2ST1
NSD1 ROCK2 SMG8 GAPVD1 GUCY1A2 TMEM214 LIMCH1 YWHAE DNMT1 METAP2 MTA2 HIRA PRRC2A DHX16 CNTROB CBX3 CTNNA1 E2F3 CSE1L USP30 MIER3 UPF2 SLC38A1 YLPM1 ARPP19
DIAPH1 ASCC3 DDB1 RABGAP1 PPP1R10 SNTB2 TMOD3 KMT2E ZMYM1 ZFAND5 MYL12B SLC4A1AP RAB5C ACSL4 RCOR3 MARS1 B2M NCOA2 DDHD1 KMT2B GATAD2A DHX9 FSCN1 NCAPG ANKHD1-EIF4EBP3
EPB41L4B CCT2 RSBN1 CPT1A UBR5 UBR1 CHAF1A THOC5 NAA15 PPP6C CEP95 USP24 CNOT6 CCSER2 SMG1 CC2D1A SPTBN1 CKAP5 CCNT1 THRAP3 PIK3R3 ZNF367 RPN1 PDCD10 SMARCD2
CPD ANXA3 PRR14L RAD50 RETREG2 UHMK1 CCDC6 EIF4A2 YIPF4 HSD17B11 ANKRD50 PEDS1-UBE2V1 ZFP91 PSMD3 AKT3 HERC1 MBNL1 KLC1 AP2B1 ABHD2 TXNDC5 UBN2 VCAN HELZ ABL2
SBDS HMGN4 PPL

Targets supported by HITS-CLIP, PAR-CLIP, qCLASH (2):
BPTF, CALM3

Targets supported by HITS-CLIP, qCLASH (1):
RBM41

Targets supported by Microarrays (1):
- MGMT (O-6-methylguanine-DNA methyltransferase)

Targets supported by PAR-CLIP (2803):
AAGAB, ABCA12, ABCA2, ABCA6, ABCB1, ABCC3, ABCE1, ABCF1, ABCF2, ABCF3, ABHD13, ABI1, ABL1, ABR, ABRAXAS1, ACAA2, ACACA, ACBD3, ACBD6, ACE, ACHE, ACOT2, ACOT9, ACP6, ACSL3,
ACTG1, ACTL6B, ACTN1, ACTN4, ACTR10, ACTR2, ACTR8, ACVR2B, ADA, ADAM10, ADAM19, ADAM21, ADAM9, ADAR, ADCY1, ADCY6, ADCY7, ADD1, ADGRG1, ADGRG6, ADI1, ADK, ADNP, ADNP2, ADORA2B,
ADRB1, ADRM1, AEN, AFAP1, AFG2B, AFG3L2, AGAP1, AGO1, AGO2, AGPAT5, AGRN, AHCY, AHDC1, AHNAK, AHNAK2, AHRR, AIMP1, AKAP11, AKAP12, AKAP17A, AKT1, ALAS1, ALB, ALCAM, ALDH18A1,
ALDH1A3, ALDH3A2, ALG11, ALG3, ALMS1, ALYREF, AMBRA1, AMFR, AMMECR1, AMOTL1, AMOTL2, ANAPC16, ANAPC5, ANKIB1, ANKLE1, ANKLE2, ANKRD11, ANKRD33B, ANP32A, ANP32B, ANP32D, ANP32E, ANXA1, ANXA2, ANXA6,
ANXA7, AP1B1, AP1S3, AP2A1, AP2S1, AP3D1, AP3M1, API5, APLP1, APP, ARCN1, AREL1, ARF3, ARFGAP1, ARFGAP2, ARFGEF1, ARFIP1, ARFIP2, ARHGAP12, ARHGAP17, ARHGAP18, ARHGAP21, ARHGAP29, ARHGAP32, ARHGAP35,
ARHGAP39, ARHGAP5, ARHGDIA, ARHGEF11, ARHGEF12, ARHGEF17, ARHGEF18, ARHGEF2, ARHGEF5, ARHGEF7, ARID1B, ARID2, ARID5A, ARID5B, ARIH2, ARL1, ARL6IP4, ARL8B, ARMC1, ARMC10, ARMC5, ARMC7, ARMH4, ARPC4, ARPC5,
ARRB1, ARRB2, ARSD, ASB1, ASB18, ASB6, ASH2L, ASPH, ASPM, ASXL1, ASXL2, ATAD2, ATAD5, ATF4, ATF5, ATF7IP, ATG2A, ATG9A, ATIC, ATL2, ATL3, ATMIN, ATOSA, ATP11A, ATP13A3,
ATP1B1, ATP1B3, ATP5F1B, ATP5F1C, ATP5F1E, ATP5MC2, ATP5ME, ATP5MF, ATP5PD, ATP5PF, ATP6AP1, ATP6V0D1, ATP6V1A, ATP6V1E1, ATP6V1G1, ATP8B2, ATPSCKMT, ATR, ATRN, ATXN1L, ATXN3, ATXN7L3, AUP1, AURKA, AVL9,
AXIN2, AXL, AZI2, AZIN1, B3GNT2, B4GALNT1, B4GALT2, BABAM2, BACH1, BAG1, BAG3, BAHCC1, BAHD1, BAIAP2L1, BANF1, BANP, BARD1, BATF3, BAZ1B, BBC3, BBX, BCAP31, BCAR3, BCL10, BCL2L1,
BCL2L11, BCL2L12, BCL7A, BCL9, BCL9L, BCOR, BCORL1, BEND3, BHLHE40, BICD1, BICD2, BIRC6, BIVM-ERCC5, BLTP2, BLTP3A, BLTP3B, BMAL2, BMP2, BMP6, BNIP2, BPGM, BPNT2, BRAF, BRAP, BRD10,
BRD2, BRD8, BRF1, BRI3BP, BRIX1, BRMS1L, BRPF1, BRPF3, BSG, BTBD1, BTBD7, BTF3, BTF3L4, BTG1, BTG2, BTN2A1, BTN3A1, BTN3A2, BYSL, BZW1, C11orf58, C17orf107, C19orf25, C19orf53, C1orf21,
C1orf35, C1orf52, C1QBP, C22orf46P, C2CD2L, C2CD3, C2orf69, C3orf18, C5orf15, C8orf33, C8orf76, C9orf78, CACNA1D, CACTIN, CACUL1, CAD, CALCOCO2, CALD1, CALR, CALU, CAMK2N2, CAMSAP1, CANT1, CANX, CAPN2,
CAPN7, CAPNS1, CAPRIN1, CAPRIN2, CAPZA1, CAPZA2, CARS1, CASP8, CASP8AP2, CAST, CAVIN1, CBFB, CBL, CBLL1, CBX6, CCAR1, CCAR2, CCDC12, CCDC124, CCDC127, CCDC150, CCDC59, CCDC85B, CCDC86, CCDC9,
CCDC91, CCDC9B, CCM2, CCN1, CCNB1, CCND1, CCND3, CCNG1, CCNH, CCNK, CCNL1, CCNYL1, CCP110, CCR7, CCT3, CCT4, CD151, CD274, CD2AP, CD2BP2, CD320, CD4, CD44, CD46, CD47,
CD59, CD9, CD99, CDADC1, CDAN1, CDC20, CDC23, CDC25A, CDC25B, CDC37L1, CDC40, CDC42BPA, CDC42EP3, CDC50B, CDC6, CDCA3, CDCA4, CDCA5, CDCA7, CDCA8, CDCP1, CDH3, CDH6, CDIPT, CDK1,
CDK10, CDK16, CDK17, CDK4, CDK5RAP1, CDKL5, CDKN1A, CDKN1B, CDKN2B, CDR2, CDYL, CEBPB, CELF1, CELSR3, CENPB, CENPC, CENPL, CENPP, CEP104, CEP112, CEP250, CEP295, CEP41, CEP63, CEP78,
CEP85L, CERS2, CFAP298, CFDP1, CFL1, CGN, CHAMP1, CHCHD1, CHD3, CHD4, CHD9, CHERP, CHKA, CHKB, CHML, CHMP1A, CHMP3, CHMP4B, CHMP5, CHRD, CHST15, CHTOP, CHUK, CHURC1, CIB2,
CIC, CIDEB, CITED2, CIZ1, CKAP2, CKAP2L, CKAP4, CKB, CKMT2, CLASP1, CLDND1, CLIC1, CLIC4, CLINT1, CLIP2, CLK1, CLMN, CLOCK, CLPB, CLPTM1, CLSPN, CLUH, CMAS, CMIP, CMPK1,
CMTR1, CMYA5, CNBP, CNIH1, CNIH4, CNNM2, CNOT1, CNOT12, CNOT4, CNOT7, CNOT8, CNST, CNTF, CNTNAP1, COA4, COA6, COG5, COG7, COG8, COL18A1, COL4A2, COL6A1, COL6A2, COLEC12, COLGALT1,
COMMD7, COPA, COPB2, COPE, COPS2, COPS7B, COQ10B, COQ6, COQ7, COQ8A, COQ9, CORO1A, COTL1, COX5B, COX7C, CPA4, CPEB3, CPNE1, CPNE8, CPOX, CPSF7, CRABP2, CREB3L2, CREBBP, CREBZF,
CRIM1, CRK, CRKL, CRTAP, CRTC3, CRX, CRY2, CSDE1, CSF1, CSNK1A1, CSNK1D, CSNK1E, CSNK1G1, CSNK2A2, CSPP1, CSRNP1, CTBP1, CTC1, CTCF, CTDSPL, CTNND1, CTRL, CTSB, CTSC, CTSD,
CTSL, CTTNBP2, CTTNBP2NL, CTU2, CUBN, CUL1, CUL7, CUX1, CWC22, CWC25, CXCL8, CXXC1, CYB561, CYC1, CYFIP2, CYP26B1, CYTH3, DAG1, DAP3, DAXX, DAZAP2, DBN1, DCAF1, DCAF12, DCAF16,
DCAF4, DCAF6, DCAF8, DCBLD2, DCK, DCLRE1B, DCP1A, DCPS, DCUN1D2, DCUN1D3, DCUN1D5, DDAH1, DDAH2, DDB2, DDI2, DDIAS, DDIT3, DDIT4, DDOST, DDR1, DDX10, DDX20, DDX21, DDX23, DDX42,
DDX47, DEF6, DENND4B, DENND5A, DENND5B, DEPDC1, DERL1, DGKQ, DGUOK, DHCR24, DHCR7, DHX30, DHX33, DHX36, DHX38, DHX40, DIDO1, DIO2, DIPK2A, DIS3L2, DISP1, DLG5, DLX1, DLX2, DMWD,
DMXL2, DNAAF5, DNAI2, DNAJA2, DNAJB1, DNAJB14, DNAJB6, DNAJC1, DNAJC11, DNAJC13, DNAJC14, DNAJC15, DNAJC27, DNAJC7, DNAL1, DNASE2, DNHD1, DNM2, DNMBP, DNTTIP1, DNTTIP2, DOC2B, DOCK9, DOK4, DOT1L,
DPAGT1, DPH1, DPH7, DPM2, DPP9, DRAM1, DRC11, DRC5, DSC2, DSEL, DSG2, DSN1, DSTN, DUS1L, DUSP23, DUSP3, DUSP4, DUSP6, DUSP7, DVL1, DYNC2I2, DYNLRB1, DYRK1B, DYRK2, DZIP1L,
E2F1, E2F2, E2F5, EAF1, EBNA1BP2, ECH1, EDA, EDARADD, EDEM1, EDIL3, EDRF1, EEA1, EEF1B2, EEF2K, EFCAB14, EFHD2, EFNA1, EFNA3, EGFR, EGR1, EHBP1L1, EHD1, EHD2, EHMT2, EID1,
EIF1AX, EIF1B, EIF2AK3, EIF2B2, EIF2D, EIF2S2, EIF2S3, EIF3A, EIF3B, EIF3E, EIF3G, EIF3L, EIF4A1, EIF4E2, EIF4EBP2, EIF4ENIF1, EIF4G2, EIF5, EIF5AL1, EIF6, ELAC2, ELAPOR1, ELAVL1, ELF3, ELK1
